# Cockayne syndrome A

Organism: Rattus norvegicus
Source: Alliance of Genome Resources disease annotations
Evidence codes: IEA electronic annotation

A Cockayne syndrome that has material basis in homozygous or compound heterozygous mutation in the gene encoding the group 8 excision repair cross-complementing protein on chromosome 5q11.

Associated genes (1):
- Ercc8 (ERCC excision repair 8, CSA ubiquitin ligase complex subunit): implicated via orthology, IEA based on ERCC8 (Hsa)

Identifier: DOID:0080907
Synonyms: Cockayne syndrome, classical; Cockayne syndrome type 1; Cockayne syndrome type A; CSA; group A Cockayne syndrome; Type I Cockayne Syndrome
Parent terms: is a Cockayne syndrome
